# Autosomal recessive agammaglobulinemia

Organism: Homo sapiens
Source: DisGeNET, all sources
Class: Disease or Syndrome

Score below 0.1, mostly text-mined (7):
- BTK (Bruton tyrosine kinase)
- BCR (BCR activator of RhoGEF and GTPase)
- CD79A (CD79a molecule)
- CD79B (CD79b molecule)
- IGHM (immunoglobulin heavy constant mu)
- PIK3R1 (phosphoinositide-3-kinase regulatory subunit 1)
- TCF3 (transcription factor 3)

UMLS: C0865214
